# cul7

Organism: Homo sapiens
Source: Harmonizome dataset GeneRIF Biological Term Annotations
Set type: biological term
Association: gene-biological term associations from literature-supported statements describing functions of genes
Measurement: association by literature curation

cullin 7. The protein encoded by this gene is a component of an E3 ubiquitin-protein ligase complex. The encoded protein interacts with TP53, CUL9, and FBXW8 proteins. Defects in this gene are a cause of 3M syndrome type 1 (3M1). Two transcript variants encoding different isoforms have been found for this gene. [provided by RefSeq, Dec 2009] (NCBI Entrez Gene Database, 9820)

Genes (8):
INSR, TP53, CUL7, OBSL1, CUL9, CCDC8, FBXW8, IRS1
